HS688AT
Homo sapiens, Harmonizome dataset CCLE Cell Line Gene CNV Profiles

Set type: cell line
Association: gene-cell line associations by copy number variation of gene across cell lines
Measurement: copy number variation by microarray

High copy number (13):
- COL5A1 (collagen type V alpha 1 chain)
- NOTCH2NLA (notch 2 N-terminal like A)
- CCDC38 (coiled-coil domain containing 38)
- XKR6 (XK related 6)
- CNTN6 (contactin 6)
- FAM149A (family with sequence similarity 149 member A)
- CCDC88A (coiled-coil and HOOK domain protein 88A)
- TMEM132D (transmembrane protein 132D)
- MIR4673 (microRNA 4673)
- PPIP5K1 (diphosphoinositol pentakisphosphate kinase 1)
- CKMT1B (creatine kinase, mitochondrial 1B)
- SIGLEC14 (sialic acid binding Ig like lectin 14)
- STRC (stereocilin)

Low copy number (13):
NDUFA3, OSCAR, CDCA2, EML6, RAI14, SUGCT, PPIAL4E, ANKRD36B, F11-AS1, LOC653513, PFN1P2, NBPF9, NBPF15
